Set: SK-N-DZ
Species: Homo sapiens
Database: Enrichr library DepMap WG CRISPR Screens Broad CellLines 2019
Set type: genes whose CRISPR knockout reduces the fitness of a cancer cell line
Resource: https://depmap.org/

Genes (348):
LPAR2, LIN28B, LCE1E, MSRB1, UQCC1, SPICE1, PTP4A1, TRMT6, VPS4A, RAB3A, CENPP, SPDYE1, PGM3, PIK3R2, DNAJB1, EP300, CLK2, SET, GGN, STN1, PPIAL4D, ARID3A, DERL2, OST4, DPPA5,
GPR137, PDCD6IP, CEP152, RNF103, CHTOP, FAM89B, DHFR2, RAB4A, MEX3A, KRTAP5-9, HCRTR1, IGF2BP1, CYFIP1, HS6ST1, MED15, PLAAT5, FPGS, MIDN, KCNK4, MBTD1, MIIP, MOK, BRMS1, CCDC12, CAD,
FDFT1, PSG8, LDB1, KXD1, VPS37C, PGLS, ARMC6, GMEB2, BRAT1, CEP41, LENG1, TADA1, PLGLB2, CEACAM6, ZNF629, EMSY, GPI, BOLA2, SYT15, USH1G, EGLN2, AIFM2, UBE2C, NAGLU, PAICS,
OGFR, ATP2C1, GOLGA6L10, SPDYC, KLF7, SMG8, ADCY3, CEP68, DDI2, INO80B, IER3IP1, FH, DAZAP1, QKI, CTC1, FOXM1, CEPT1, PLAGL2, WDR83OS, KIF20B, GFPT1, ANKS6, IRS2, TIPRL, AGPAT1,
HEATR3, CS, TEAD4, P2RY2, OR4A47, TYMS, WDR86, ARHGEF7, CDC42EP2, SLC6A6, PRAMEF17, FAAP24, NISCH, TM7SF2, OGFOD1, BSCL2, LCN10, ATP5MG, VPS52, SCLY, EBI3, HSPA8, SUDS3, KCNG1, PRAMEF5,
SEMA6B, CKS1B, USP17L5, POC1A, MAPKAP1, RTN4RL2, SGPP1, MINDY2, STT3A, VWA1, BBS1, CWF19L1, MSI1, STXBP1, TMEM167A, RHOD, BPTF, IGF1R, PHOX2B, TBC1D31, C19orf25, SCYL1, SAMD4B, C2orf68, SP2,
DNM1, SH3RF2, RAB18, RFK, OR7G2, SLC22A25, FDX1, ANKRD17, GTF2H2, PPP1R14B, DMRTA2, GATA3, USE1, UMPS, DPY30, KLHDC8A, UBE2Z, CCDC87, PYGM, TTC14, HNRNPA0, SRD5A3, RARRES2, TUBD1, GTSE1,
ARF1, TMEM97, BRD1, WDR83, ADAT3, PTMA, ZC3HC1, MED25, APC, RBM33, RBM4, DIDO1, KMT5A, PIAS1, SAP130, EVA1C, DOLPP1, LRP8, CPAMD8, LSM14A, SMARCA5, LTBP3, PEX1, TAF13, ATP13A1,
ASF1B, PPME1, CTU1, CDK4, SMARCA4, INPP5K, TLCD1, DPF2, DNAJC19, BRIP1, PHOX2A, NAA40, MBD3L2, MYCN, TPBGL, SLC2A1, HERC1, PACS1, RCOR2, DPH2, RANBP3, ASF1A, TIGD1, SLC16A5, MZF1,
UBE2Q2P16, SCGB2A1, SOX11, BEND3, GATAD1, EAPP, OR4N2, PIK3CA, TGIF2, MLLT1, HMX3, SYVN1, PHF23, C17orf58, RAC3, GOLGA8R, MYCBP, CEP55, DHX35, ELOF1, SOS1, ZNHIT1, RAX2, MAEA, VPS54,
SLX9, ZMIZ1, LSM10, CIT, C11orf68, PRDX6, CNPY2, WRAP73, YTHDF2, C19orf67, CEP135, ATG2A, TFDP2, C16orf86, SNRPA, CRAMP1, MED23, GUCA2A, GAB2, MAP4K2, ASS1, LTB4R2, KBTBD2, VPS45, ATP1B3,
TRMT61A, CCDC106, ISL1, STRA13, B3GNT4, PRODH, GCSH, MDP1, RPIA, GABPB1, LINC02875, KCTD21, ESRRA, CTSF, TBP, SMAGP, ARID2, SNX32, CTBP2, UCN, PAQR3, DNAAF5, LIN54, PSAT1, BBLN,
ODAD1, RFC1, TSSK4, DPH1, CSKMT, PPM1N, ZNF658, SCGB1D1, CDK2AP2, HNRNPUL2, KDM4A, SMARCC1, TAF4, FBXO42, ASCL1, NXT1, VPS72, GPATCH1, PLEKHN1, OR1E2, PABIR1, MED24, TAF6L, PALM, PCM1,
CHLSN, CCDC6, ZC3H10, AAAS, PPP2R5B, USP35, TWF1, GANAB, POLR1G, STAMBP, FTH1, PGPEP1, BRD8, FBXW11, SLC4A5, APOC1, AGBL4, CAMKK2, RAD1, PAGR1, DPH5, FURIN, DNAJA1
